microRNA set: chrX 129654206 129677328
Species: Sus scrofa
Database: miEAA, miRBase Cluster precursor

microRNAs (2):
- ssc-mir-504
- ssc-mir-9809
